microRNA set: RDH10
Species: Homo sapiens
Database: miEAA, miRTarBase mature

microRNAs (80):
- hsa-let-7b-5p
- hsa-miR-1238-3p
- hsa-miR-124-3p
- hsa-miR-1261
- hsa-miR-1273h-5p
- hsa-miR-143-5p
- hsa-miR-149-3p
- hsa-miR-1827
- hsa-miR-18a-5p
- hsa-miR-18b-5p
- hsa-miR-1910-3p
- hsa-miR-196a-5p
- hsa-miR-2053
- hsa-miR-214-5p
- hsa-miR-218-5p
- hsa-miR-219a-5p
- hsa-miR-24-3p
- hsa-miR-30b-3p
- hsa-miR-3124-3p
- hsa-miR-3165
- hsa-miR-3192-5p
- hsa-miR-3612
- hsa-miR-3682-5p
- hsa-miR-3689a-3p
- hsa-miR-3689b-3p
- hsa-miR-3689c
- hsa-miR-376b-5p
- hsa-miR-376c-5p
- hsa-miR-383-3p
- hsa-miR-3922-5p
- hsa-miR-3940-5p
- hsa-miR-4284
- hsa-miR-4328
- hsa-miR-4445-5p
- hsa-miR-4477b
- hsa-miR-4505
- hsa-miR-4507
- hsa-miR-4537
- hsa-miR-455-3p
- hsa-miR-4676-5p
- hsa-miR-4728-5p
- hsa-miR-4735-3p
- hsa-miR-4738-3p
- hsa-miR-4756-3p
- hsa-miR-4782-3p
- hsa-miR-508-3p
- hsa-miR-5089-3p
- hsa-miR-510-3p
- hsa-miR-5186
- hsa-miR-542-3p
- hsa-miR-5589-5p
- hsa-miR-561-5p
- hsa-miR-5693
- hsa-miR-575
- hsa-miR-5787
- hsa-miR-6499-3p
- hsa-miR-650
- hsa-miR-6509-5p
- hsa-miR-6511a-5p
- hsa-miR-6514-3p
- hsa-miR-6516-5p
- hsa-miR-653-5p
- hsa-miR-670-3p
- hsa-miR-6741-5p
- hsa-miR-6766-3p
- hsa-miR-6776-5p
- hsa-miR-6779-5p
- hsa-miR-6780a-5p
- hsa-miR-6785-5p
- hsa-miR-6793-5p
- hsa-miR-6799-5p
- hsa-miR-6811-3p
- hsa-miR-6847-3p
- hsa-miR-6883-5p
- hsa-miR-6884-3p
- hsa-miR-7106-5p
- hsa-miR-759
- hsa-miR-7856-5p
- hsa-miR-7977
- hsa-miR-875-5p
